# Hypertrichosis

Organism: Homo sapiens
Source: Harmonizome dataset DISEASES Text-mining Gene-Disease Association Evidence Scores 2025
Set type: disease
Association: gene-disease associations from automated text-mining of biomedical literature
Measurement: association by text-mining

Genes (281):
SLC29A3, KCNJ8, ABCC9, UROD, ARID1B, UROS, ABCC8, KMT2A, KCNK4, SURF1, SMARCE1, POMC, KCNJ11, KCNH1, TMEM184C, TRPS1, NIPBL, ABCA5, SLC25A24, DPF2, INS, SMC1A, SMARCB1, SMARCC2, IGF1,
SOX11, SMARCA4, BANF1, PPOX, SMC3, ATP6V1B2, SRD5A3, INSR, HGSNAT, ARID2, CPOX, KCNA3, MYOM2, SMARCA2, NAGLU, SHBG, ARID1A, ANKRD11, RAD21, SOS1, SRD5A2, BSCL2, PTGFR, AGPAT2, TRH,
PHF6, IL2, FOXI3, KRT76, NF1, TASP1, MBD5, SOX3, PRL, PRMT9, KCNN3, ACTL6A, LMBR1, KRT1, AR, HDAC8, FAM20A, SLC25A41, TNF, ALAS1, ASXL3, RAB3GAP1, KRT10, COL23A1, SHH,
ALB, USP53, GNS, SLC29A2, GOLGA8O, MBTPS2, ALAS2, ASXL1, ARSB, HFE, FLG2, KMT2D, FLG, FGF7, CTNNB1, SST, AFF4, IL6, FECH, GOLGA8Q, TGFB1, EPC2, NUDT14, SOX9, HMBS,
GCG, SETBP1, KRT2, MTOR, CLDN16, FGF5, KDM6A, TWIST2, KCNT2, CD34, SMAD9, CREBBP, ELMO2, HCCS, CD68, FGF17, ALAD, GJB4, KCNK2, NRAS, TMEM94, IL1B, IFNG, KRTAP8-1, MPZL3,
MAP2K6, CRH, IL1A, GOLGA8N, AKAP8L, BICRA, IFNA1, LRRC14, SLC16A1, FGF13, LEF1, TBC1D24, EGFR, NFIX, BCS1L, IL4, KIAA1614, SLC29A1, CAVIN1, ALX4, CIB4, AFF2, CYP21A2, MED13L, AKT1,
IGFBP3, RMND1, KRT15, ABCA12, KRT74, MITF, TPMT, GNRH1, TYR, AMH, CRP, REN, BRAF, WNT10B, GATA1, GPT, PIK3CA, EP300, LRTM1, SMARCC1, SOX4, SLC25A23, AFF3, IFNA2, SLC29A4,
IL17A, RNF32, HNF1A, TMEM184A, SULT1C3, ACE, SGSH, FGF18, EDAR, ABCA10, IFNA7, PDE4A, CCDC169, IL31, GNA11, SUCLA2, COX7B, CALM3, PPP1R21, SULT1B1, IFNA16, IFNA8, IFNA10, IFNA14, IFNA21,
IFNA6, SULT1C4, AKAP8, IFNA5, IFNA13, SNX33, IFNA4, DLX3, ADIPOQ, EGF, MYOZ2, FGF10, CALML4, SETD1A, CALML6, JAK3, CALML3, CALML5, SOX10, ACTB, PRORP, CD1E, CDSN, COX7B2, IFNA17,
DSG1, ELN, JAK1, CACNB4, ADNP, GLUD1, SRD5A1, CD4, CD1A, DNAH8, UCP2, LEP, FGF2, PHF10, CD1B, KCNK16, MR1, TGFB2, TAC1, KCNK3, SMARCD1, MTCH1, DPF1, ETHE1, ACBD6,
PIGV, FGF4, DSG4, SLC10A7, TBX4, TAS2R4, ABCA6, NDUFAF2, KIT, IL13, IDUA, ZGPAT, CKB, SLC25A25, DHDDS, ARSA, IL22, CYP19A1, PUF60, LRPPRC, CHD7, MAF, KCNK17, FGF9, CKMT2,
CKMT1B, SUMF1, GCK, CKM, FGF8, CD8A
